# abnormality of mucopolysaccharide metabolism

Organism: Homo sapiens
Source: Harmonizome dataset HPO Gene-Disease Associations
Set type: phenotype
Association: gene-phenotype associations by mapping disease genes to disease phenotypes
Measurement: association by data aggregation

An abnormality of the metabolism of mucopolysaccharide. (Human Phenotype Ontology, HP_0011020)

Genes (17):
IDS, NAGLU, HYAL1, GUSB, GNS, GNPTAB, SGSH, GALNS, PAPSS2, HGSNAT, GLB1, FUCA1, RMRP, SUMF1, IDUA, MCOLN1, ARSB

Link: http://compbio.charite.de/hpoweb/showterm?id=HP:0011020
